Organism: Rattus norvegicus
Source: Gene Ontology annotations
Aspect: biological process
Evidence codes: ISO sequence orthology

Genes annotated directly: involved in, ISO (4):
Sall1 Tpt1 Tpt1l2 Tpt1l3

GO term: negative regulation of ectoderm development
Any process that stops, prevents or reduces the frequency, rate or extent of ectoderm development.
Identifier: GO:2000384
Parent terms: is a negative regulation of developmental process; is a regulation of ectoderm development
Regulates: negatively regulates ectoderm development
